Gene set: hematologic cancer
Species: Homo sapiens
Database: Harmonizome dataset DISEASES Experimental Gene-Disease Association Evidence Scores
Description: An immune system cancer located_in the hematological system that is characterized by uncontrolled cellular proliferation in blood, bone marrow and lymph nodes. (Human Disease Ontology, DOID_2531)
Set type: disease
Association: gene-disease associations by integrating evidence from experimental studies
Measurement: genetic association by data aggregation from genome-wide association and other genetic association studies

Genes (85):
- IRF4 (interferon regulatory factor 4)
- JAK2 (Janus kinase 2)
- IKZF1 (IKAROS family zinc finger 1)
- PRRT1 (proline rich transmembrane protein 1)
- MICB (MHC class I polypeptide-related sequence B)
- BAK1 (BCL2 antagonist/killer 1)
- ARID5B (AT-rich interaction domain 5B)
- DNAH11 (dynein axonemal heavy chain 11)
- WSB1 (WD repeat and SOCS box containing 1)
- HLA-DRB1 (major histocompatibility complex, class II, DR beta 1)
- RPLP1 (ribosomal protein lateral stalk subunit P1)
- C6orf15 (chromosome 6 open reading frame 15)
- ACOXL (acyl-CoA oxidase like)
- HLA-DQA2 (major histocompatibility complex, class II, DQ alpha 2)
- FARP2 (FERM, ARH/RhoGEF and pleckstrin domain protein 2)
- IRF8 (interferon regulatory factor 8)
- PRKD2 (protein kinase D2)
- PYGL (glycogen phosphorylase L)
- TP63 (tumor protein p63)
- IL13 (interleukin 13)
- ULK4 (unc-51 like kinase 4)
- PAPOLG (poly(A) polymerase gamma)
- OR8U3 (olfactory receptor family 8 subfamily U member 3)
- OR10W1 (olfactory receptor family 10 subfamily W member 1)
- MAP1LC3B2 (microtubule associated protein 1 light chain 3 beta 2)
- ST8SIA6 (ST8 alpha-N-acetyl-neuraminide alpha-2,8-sialyltransferase 6)
- HLA-DQA1 (major histocompatibility complex, class II, DQ alpha 1)
- MTAP (methylthioadenosine phosphorylase)
- CDKN2A (cyclin dependent kinase inhibitor 2A)
- TIGD4 (tigger transposable element derived 4)
- DKK1 (dickkopf Wnt signaling pathway inhibitor 1)
- SP140 (SP140 nuclear body protein)
- MYRIP (myosin VIIA and Rab interacting protein)
- NLRC5 (NLR family CARD domain containing 5)
- CDC42BPB (CDC42 binding protein kinase beta)
- CEBPE (CCAAT enhancer binding protein epsilon)
- ZNF221 (zinc finger protein 221)
- CNTF (ciliary neurotrophic factor)
- DTNB (dystrobrevin beta)
- FKRP (fukutin related protein)
- CYLC2 (cylicin 2)
- SPATS2L (spermatogenesis associated serine rich 2 like)
- IL15 (interleukin 15)
- PPP2R5E (protein phosphatase 2 regulatory subunit B'epsilon)
- SLCO3A1 (solute carrier organic anion transporter family member 3A1)
- DDC (dopa decarboxylase)
- PTPRJ (protein tyrosine phosphatase receptor type J)
- SKA1 (spindle and kinetochore associated complex subunit 1)
- CCDC170 (coiled-coil domain containing 170)
- INTS10 (integrator complex subunit 10)
- RYR2 (ryanodine receptor 2)
- TBXAS1 (thromboxane A synthase 1)
- NCOA3 (nuclear receptor coactivator 3)
- PPP4R4 (protein phosphatase 4 regulatory subunit 4)
- ELMO1 (engulfment and cell motility 1)
- DGKB (diacylglycerol kinase beta)
- KCNE4 (potassium voltage-gated channel subfamily E regulatory subunit 4)
- PPARGC1A (PPARG coactivator 1 alpha)
- ST6GALNAC3 (ST6 N-acetylgalactosaminide alpha-2,6-sialyltransferase 3)
- VSTM2A (V-set and transmembrane domain containing 2A)
- MMADHC (metabolism of cobalamin associated D)
- CPEB1 (cytoplasmic polyadenylation element binding protein 1)
- WDR11 (WD repeat domain 11)
- PDE4B (phosphodiesterase 4B)
- CENPF (centromere protein F)
- MAGI2 (membrane associated guanylate kinase, WW and PDZ domain containing 2)
- NOX3 (NADPH oxidase 3)
- RIT2 (Ras like without CAAX 2)
- BRMS1L (BRMS1 like transcriptional repressor)
- PRMT3 (protein arginine methyltransferase 3)
- KCNMB2 (potassium calcium-activated channel subfamily M regulatory beta subunit 2)
- ERAP1 (endoplasmic reticulum aminopeptidase 1)
- GCSAML (germinal center associated signaling and motility like)
- CAST (calpastatin)
- LMBRD2 (LMBR1 domain containing 2)
- CFHR2 (complement factor H related 2)
- POLR1D (RNA polymerase I and III subunit D)
- BACH2 (BACH transcriptional regulator 2)
- NPFFR1 (neuropeptide FF receptor 1)
- MAML2 (mastermind like transcriptional coactivator 2)
- GATA3 (GATA binding protein 3)
- TIGAR (TP53 induced glycolysis regulatory phosphatase)
- DISC1 (DISC1 scaffold protein)
- PARD3 (par-3 family cell polarity regulator)
- METTL4 (methyltransferase 4, N6-adenosine)
